Organism: Homo sapiens
Source: Harmonizome dataset GO Biological Process Annotations 2015
Set type: biological process

Genes (270):
ABL1, ABL2, ADCYAP1, ADM, ADRA1A, AGTR1, ANK2, ANXA7, APOE, APP, ATP13A4, ATP1A2, ATP1B1, ATP2A1, ATP2A2, ATP2B2, ATP2B4, ATP2C1, AVP, AVPR1A, AVPR1B, BAK1, BAX, BCAP31, BCL2,
BDKRB1, BDKRB2, C1QTNF1, C3AR1, C5, C5AR1, CACNA1A, CACNA1C, CACNA1F, CACNB4, CALB1, CALB2, CALCA, CALCB, CALR, CAMK2D, CASR, CAV1, CAV3, CCKAR, CCKBR, CCL1, CCL11, CCL13, CCL14,
CCL15, CCL19, CCL2, CCL21, CCL23, CCL28, CCL3, CCL5, CCL7, CCL8, CCR1, CCR10, CCR2, CCR3, CCR4, CCR5, CCR6, CCR7, CCR8, CCR9, CD24, CD38, CD40, CD52, CD55,
CDH23, CHERP, CHRM2, CHRNA10, CHRNA9, CLN3, CNGB1, CRHR1, CSRP3, CUL5, CXCL12, CXCL13, CXCR2, CXCR3, CXCR4, CYSLTR1, DDIT3, DISC1, DLG4, DMPK, DRD1, DRD2, DRD3, DRD4, DRD5,
EDN1, EDN2, EDN3, EDNRA, EDNRB, ELANE, EPHX2, ERO1A, ESR1, F2, F2R, F2RL1, FGF2, FIS1, FKBP1A, FKBP1B, FXYD1, GALR1, GALR2, GCK, GCM2, GHRL, GIPR, GJA1, GLP1R,
GNA13, GNA15, GNAT2, GNB1, GNG3, GPER1, GPR12, GPR3, GPR6, GRIK2, GRIN1, GRINA, GRM1, GTF2I, HCRT, HERPUD1, HEXB, HRC, HRH3, HRH4, HTR2A, HTR2B, HTR2C, IBTK, IL2,
IMMT, INPP4B, ITGB1, ITPR1, ITPR3, JAK2, JPH1, JPH2, JPH3, JPH4, KCNA5, KCNK3, KEL, KNG1, LCK, LPAR1, LPAR2, LPAR3, LRP6, MCHR1, MCOLN1, MCU, MCUB, MCUR1, MICU1,
MICU2, NMB, NMUR2, NOL3, NPFF, NPTN, NPY2R, OPRL1, OXT, OXTR, P2RX7, P2RY1, P2RY4, PDE6A, PDE6B, PDGFRA, PIK3CB, PIK3CG, PKD1, PKD2, PKHD1, PLA2G6, PLCE1, PLCG2, PLN,
PML, PRKACA, PRKCA, PRKCB, PRKCE, PROK2, PSEN1, PSEN2, PTGER3, PTH, PTH1R, PTK2B, PTPRC, PVALB, RAP1GDS1, RGN, RIC3, RMDN3, RXFP3, RYR1, RYR2, RYR3, S1PR1, S1PR3, S1PR4,
SAA1, SLC24A2, SLC24A4, SLC25A27, SLC30A1, SLC35G1, SLC8A1, SLC8A3, SLC8B1, SMDT1, STC1, STC2, STIM2, STOML2, SV2A, SYPL2, TAC1, TACR1, TBXA2R, TGFB1, TGM2, TMBIM6, TMEM165, TMEM64, TNNI3,
TPCN2, TPT1, TRDN, TRPC1, TRPC4, TRPC5, TRPC6, TRPC7, TRPM1, TRPM8, TRPV4, TRPV5, UTS2, UTS2R, VAPB, VDR, WFS1, XCL1, XCR1, XK

Gene list: cellular calcium ion homeostasis
Any process involved in the maintenance of an internal steady state of calcium ions at the level of a cell. (Gene Ontology, GO_0006874)
Link: http://amigo.geneontology.org/amigo/term/GO:0006874
